Gene list: PMC5884424-NIHMS74384-supplement-Supplementary Table 7.Xlsx-Deg LMPP Vs MEP up-Unnamed 0
Species: Homo sapiens
Database: Enrichr library Rummagene signatures
Study: PMC5884424
Set type: gene sets mined from supplementary tables of open-access papers
Resource: https://rummagene.com/

Labelled up (509):
ABCA13 ABCA6 ABHD17B ACY3 ADA ADAM19 ADAM28 ADD1 ADD3 ADGRE2 ADGRE5 ADGRG5 ADGRG6 ADRB2 ADTRP AFF3 AGO3 AKAP13 AKNA ALOX15B AMPH ANK3 ANKRD44 AP4B1 APOL6
APPL2 ARAP2 AREG ARHGAP25 ARHGAP27 ARHGAP32 ARHGEF40 ARID4A ARL4C ARPC5L ASXL2 ATG16L2 ATP10D ATP2B1 ATP8B4 B2M BAALC BAHCC1 BAZ2A BCL11A BCL3 BCL6 BCR BHLHE40 BTG1
BTG2 CACNB2 CACNB4 CALCRL CARD19 CASP1 CBL CBX4 CBX7 CCDC57 CCDC88B CCR7 CD22 CD34 CD3D CD3E CD44 CD47 CD48 CD52 CD74 CD99 CDH23 CDK9 CDKL5
CDKN1A CDKN2D CDS2 CEACAM3 CEACAM4 CFLAR CHRDL1 CHRM3 CLDN15 CLEC2D CLEC7A CLIP3 CLNK CNTNAP2 COBL COBLL1 COL24A1 COL6A3 CRAT CRELD2 CRIM1 CRTC2 CRYBG1 CSF2RA CSF3R
CSGALNACT1 CSRNP1 CTSS CXCR4 CYFIP2 CYLD CYRIA CYTH1 CYTH4 CYTIP DDAH2 DDX17 DENND11 DENND6B DNM2 DOCK1 DOCK10 DOCK8 DPYSL3 DUSP1 DUSP2 DUSP6 DYRK1A EBF1 ELK3
ELK4 EMP1 EPPK1 ERGIC1 ETS1 EVL EZH1 EZR FAM111A FAT3 FBXO48 FCMR FHIP2A FLNB FLT3 FMNL1 FNBP1 FNBP4 FOS FOSB FOSL2 FRMD4B FXYD6 FXYD6P3 GAS7
GATA3 GBP1 GBP2 GBP3 GFI1 GFOD1 GIMAP1 GLIPR1 GNA13 GNAI2 GNAS GNG11 GPRIN3 GSN HBEGF HCST HES1 HHEX HLA-DMA HLA-DMB HLA-DOA HLA-DQA1 HLA-DQA2 HLA-DQB1 HLA-DQB2
HLA-DRA HLA-DRB1 HLA-DRB3 HLA-DRB4 HLA-DRB5 HLF HLX HOPX HOXA3 ICOSLG ID2 IDS IFI44L IFITM2 IFITM3 IGF1R IGF2BP2 IKZF1 IL10RA IL3RA IL6R IL7R INAFM2 INSYN2A IQGAP2
IRF1 IRF2BPL IRF8 ISCU ISG20 ITGA6 ITGAL ITM2B ITM2C ITSN2 JAK3 JAML JCHAIN JDP2 JMJD1C JUNB JUND JUP KAT6A KCTD9 KDM2A KIAA0930 KLF10 KLF13 KLF2
KLF6 KLF7 KMT2E LAIR1 LAIR2 LAPTM5 LAT2 LCK LDB2 LDLRAD2 LDLRAD4 LGMN LILRA1 LILRA2 LILRA3 LILRA4 LILRA6 LILRB1 LILRB2 LILRB5 LPAR6 LPIN1 LPP LRCH1 LRRFIP1
LSAMP LSP1 LST1 LTB LTB4R LUC7L3 LUZP1 LY96 MAP3K2 MAP3K8 MAP7D1 MAPK13 MARCHF6 MBOAT7 MCTP1 ME3 MED13L MEF2C MEF2D MEIS1 METRNL MFN1 MFSD6 MIDEAS MIDN
MILR1 MLLT6 MME MMP28 MN1 MPO MPZL2 MSI2 MSR1 MTMR6 MTURN MTUS1 MXRA7 MYADM MYH9 MYO1G MYO5C MZB1 NAGK NCALD NEGR1 NFKBIA NHSL2 NIN NINJ1
NKAIN2 NKG7 NLRP1 NOTCH1 NOTCH3 NPDC1 NPTX2 NRIP1 NUAK2 OAS1 OAS2 ODF2L OFD1 OGT OXR1 PACSIN1 PADI4 PARP14 PATJ PAWR PBXIP1 PCDH12 PCMTD1 PDE1A PDE4B
PDE7A PDLIM2 PEAK1 PER1 PFKFB2 PHC3 PHF11 PHF12 PIK3C2B PIK3CG PIK3R1 PIK3R5 PIM2 PIM3 PLAGL2 PLEC PLEKHM1 PLEKHO1 PLXND1 PNISR PPM1B PPP1R16B PPP1R18 PPP2CA PPP2R3B
PRAM1 PRDM2 PRKCB PRKD2 PROB1 PROM1 PRR5L PRSS1 PRSS2 PRSS3 PRSS3P2 PSPN PTGS2 PTK2B PTPN14 PTPRE QPRT RAB11FIP4 RAB31 RAPGEF1 RASSF2 RASSF5 RBM26 RBM38 RBPMS
RCSD1 REL REN RERE RETREG1 RFLNB RHPN1 RIT1 RNASET2 RNF103 RNF11 RNF125 RNF149 RNF213 RNF220 RSBN1L RSRP1 RUNX1 RUNX3 RXFP1 S100A8 S100Z SAMD3 SAT1 SATB1
SBF2 SCAMP5 SCAPER SCN3A SDE2 SDK2 SECISBP2 SELL SEPTIN6 SERPINF1 SETBP1 SFPQ SGPL1 SH2D1A SH2D3C SH3TC1 SIAH3 SIPA1 SLC25A30 SLC2A14 SLC2A3 SLC2A5 SLC35E1 SLC38A1 SLC43A2
SLC4A8 SLC8A1 SLCO3A1 SMAP2 SMIM3 SNRK SNX10 SNX9 SORBS3 SORL1 SPINK2 SPNS3 SPTBN1 SSC4D SSH2 ST3GAL1 ST3GAL5 ST3GAL6 STARD9 STK10 STX16 STYK1 SVIL SYK SYNJ2BP
TACC1 TARBP1 TCF4 TCF7L2 TFPI TIMP2 TK2 TMEM140 TMEM200A TMEM273 TMEM63A TNFAIP2 TNFRSF1B TNFSF8 TNRC6B TOB1 TOX2 TP53INP1 TPM4 TRAF3IP2 TRIM38 TRIM56 TRPM2 TRPS1 TSC22D1
TSC22D3 TSEN34 TSSK4 TTC3 TTC9 TUBA4A TXNIP TYROBP U2AF1L4 UBE2H UBE2J1 USP36 UTRN VAMP2 VAV3 VLDLR VPREB1 VSIR WASF2 WASL WDR91 YBX3 YPEL5 ZBTB18 ZBTB4
ZBTB46 ZFP36 ZFP36L2 ZMIZ1 ZNF423 ZNF532 ZNF683 ZNF880 ZYX
